Compound: Kinome_1216
Species: Homo sapiens
Database: DSigDB
Evidence: kinase inhibitor profiling, Roche panel

Targets (14):
- FLT3 (fms related receptor tyrosine kinase 3): Ki 7.94328 nM
- MAP4K2 (mitogen-activated protein kinase kinase kinase kinase 2): Ki 10.0 nM
- ALK (ALK receptor tyrosine kinase): Ki 1.58489 nM
- JAK2 (Janus kinase 2): Ki 5.01187 nM
- PTK2B (protein tyrosine kinase 2 beta): Ki 1.58489 nM
- TSSK3 (testis specific serine kinase 3): Ki 2.51189 nM
- PLK4 (polo like kinase 4): Ki 12.5893 nM
- JAK3 (Janus kinase 3): Ki 12.5893 nM
- STK3 (serine/threonine kinase 3): Ki 10.0 nM
- TSSK2 (testis specific serine kinase 2): Ki 10.0 nM
- SLK (STE20 like kinase): Ki 6.30957 nM
- PTK2 (protein tyrosine kinase 2): Ki 2.51189 nM
- PRKD3 (protein kinase D3): Ki 7.94328 nM
- IGF1R (insulin like growth factor 1 receptor): Ki 6.30957 nM
